Organism: Homo sapiens
Source: DrugCentral

Targets (26):
- HTR2A (5-hydroxytryptamine receptor 2A): pKi 8.036; gpcr
- ADRA2B (adrenoceptor alpha 2B): pKi 6.848; gpcr
- TMEM97 (transmembrane protein 97): pKi 7.6; enzyme
- CYP2D6 (cytochrome P450 family 2 subfamily D member 6 (gene/pseudogene)): pKi 5.699; enzyme
- CHRM2 (cholinergic receptor muscarinic 2): pKi 6.703; gpcr
- ADRA2A (adrenoceptor alpha 2A): pKi 7.161; gpcr
- HTR2B (5-hydroxytryptamine receptor 2B): pKi 7.638; gpcr
- SLC6A2 (solute carrier family 6 member 2): pKi 5.514; transporter
- HTR2C (5-hydroxytryptamine receptor 2C): pKi 7.284; gpcr
- ADRA2C (adrenoceptor alpha 2C): pKi 7.854; gpcr
- SIGMAR1 (sigma receptor chaperone 1): pKi 7.854; membrane receptor
- DRD3 (dopamine receptor D3): pKi 8.604; gpcr
- ADRA1D (adrenoceptor alpha 1D): pKi 7.824; gpcr
- CHRM1 (cholinergic receptor muscarinic 1): pKi 7.796; gpcr
- HTR6 (5-hydroxytryptamine receptor 6): pKi 7.444; gpcr
- CHRM5 (cholinergic receptor muscarinic 5): pKi 8.22; gpcr
- DRD2 (dopamine receptor D2): pKi 7.347; gpcr
- CHRM4 (cholinergic receptor muscarinic 4): pKi 8.558; gpcr
- CYP2C19 (cytochrome P450 family 2 subfamily C member 19): pIC50 6.222; enzyme
- HRH2 (histamine receptor H2): pKi 6.439; gpcr
- HRH1 (histamine receptor H1): antagonist; mechanism of action; pKi 8.585; gpcr
- SLC6A3 (solute carrier family 6 member 3): pKi 6.269; transporter
- KCNH2 (potassium voltage-gated channel subfamily H member 2): pKi 7.921; ion channel
- CHRM3 (cholinergic receptor muscarinic 3): pKi 8.084; gpcr
- SLC22A1 (solute carrier family 22 member 1): pIC50 5.31; transporter
- DRD1 (dopamine receptor D1): pKi 6.115; gpcr

Compound: clemastine
